Organism: Homo sapiens
Source: Enrichr library ARCHS4 TFs Coexp
Set type: genes whose expression correlates most with the named gene across public RNA-seq samples
Resource: http://amp.pharm.mssm.edu/archs4

Genes (299):
A1CF, ABCC3, AC005752.10, AC016712.1, AC073065.3, ACAA2, AK4, AK4P1, ANKRD33B, ANKRD55, ANKS4B, AP1M2, APOA1, APOA2, APOL1, APOOL, ARHGEF16, ARID3A, ARIH1, ARSL, ASPA, ATP8B5P, B4GALT1, B4GALT4, BAIAP2L1,
BCL10, BLOC1S3, BMPR1B, BPNT1, C1orf210, C3orf52, CA12, CA4, CAMK2D, CARMIL1, CCDC162P, CCDC198, CCNI2, CDH16, CDKL1, CEACAMP10, CEP43, CFTR, CGN, CHCHD2P7, CHDH, CHMP4C, CHST5, CLDN1, CLDN19,
CLDN2, CPEB1, CPM, CRB3, CREB3L2, CRYZ, CSNK1A1, CTD-2299E8.1, CTD-2620I22.2, CTSV, CUBN, CYMP, CYS1, CYSTM1, DCDC2, DCUN1D3, DENND2C, DEPP1, DHRS3, DNAJC22, DNASE1L3, DPP4, DYNLT3, EIF2S3, ELF3,
EPCAM, EPS8L2, EPS8L3, ERBB3, ERLN, ERO1A, EXPH5, F10, FAM107A, FAM124A, FFAR4, FGD6, FGFR4, FMO5, FOXP1, GAL3ST1, GATA4, GATA5, GATA6, GBP1P1, GCNT3, GCNT4, GFPT1, GGT1, GIPC2,
GJB1, GPER1, GPLD1, GPR15, GPR35, GPR42, GPRC5C, GPX2, GTF2IP13, GUCA1C, H4C15, HAVCR1, HDHD3, HERPUD1, HGD, HKDC1, HMGCS2, HNF4A, HOXA3, HPN, HS3ST1, HSD17B2, HTATSF1P1, IHH, IL21R,
INAVA, KANK1, KARS1P2, KCNJ2, KIAA1217, KIF12, KLLN, KRTCAP3, LAMA1, LAMB1, LARP4B, LGR4, LINC03040, LIPH, LPIN3, LRRC19, LSR, LYRM1, MACC1, MACROD2, MARCHF6, MARCKSL1P2, MARVELD2, MARVELD3, MCC,
MEMO1, MIA2, MIDEAS, MIER1, MLLT3, MOGAT3, MORC2, MST1L, MTHFD2P1, MYO10, MYO5B, NABP1, NCR1, NEK8, NOVA2, NPBWR1, NR1H4, NR5A2, NTNG1, NUCLEOLINP1, NUGGC, OCLN, ONECUT3, OR2A7, OR2I1,
P2RX4, P4HA1, PAQR5, PAQR7, PARD6B, PATJ, PAX2, PAX5, PCBD1, PCDHA5, PCDHB11, PCDHGA6, PDGFA, PDLIM1, PDZK1, PDZK1IP1, PGBD4, PHC3, PKHD1, PLA1A, PLA2G12B, PLD5, PLEKHA3, PLEKHG6, PPFIBP2,
PRXL2C, PTGR1, PTPN3, RAB11FIP1, RAB12, RAB17, RASSF6, RBM47, RGL3, RGS9, RNF128, RNF212B, RP11-1094M14.7, RP11-10O17.1, RP11-113D6.10, RP11-113I24.1, RP11-229P13.2, RP11-231N9.1, RP11-290O12.1, RP11-292B8.2, RP11-334E6.2, RP11-346I3.2, RP11-358L22.2, RP11-407N17.3, RP11-43P5.1,
RP11-532F6.2, RP11-617J18.1, RP11-628J14.1, RP11-680E19.1, RP11-690G19.4, RP11-694O4.1, RPL22P18, RPS10P28, S100A10, S100A14, SACK1F, SCIN, SCN7A, SDC4, SEMA4G, SGPP2, SIPA1L3, SLC15A1, SLC17A4, SLC1A1, SLC25A48, SLC34A1, SLC39A5, SLC3A1, SLC41A2,
SLC4A4, SLC5A9, SLC7A7, SLITRK2, SMAGP, SOAT2, SPECC1, SPP1, ST3GAL2, STPG1, SULT1A1, SYAP1, TBL1XR1, TES, TGFA, TINAG, TMC4, TMEM213, TMEM37, TMEM41B, TNFRSF13B, TNFSF13B, TOM1L1, TRABD2B, TRIML2,
TSPAN12, TTC22, TTPAL, TTR, UBE2W, UBTFL9, UGT3A1, UNC5CL, USH1C, VIL1, VTN, WDR72, WHAMM, Z97634.3, ZBTB38, ZBTB8A, ZC3H18, ZNF414, ZNF44, ZNF486, ZNF761, ZNF826P, ZNF835, ZNG1C

Set: HNF1B human tf ARCHS4 coexpression
